Gene set: BL167 (TP53)
Species: Homo sapiens
Database: Harmonizome dataset NURSA Protein Complexes
Set type: protein complex
Association: protein-protein complex associations by identification of protein in complex recovered using IP-MS
Measurement: protein complex by immuno-precipitation followed by mass spectrometry

Genes (91):
PARP1, STAM, RPA1, SYNE2, H2BC3, HSP90AB1, HDAC4, SLC25A5, MUCL1, C4A, GUSB, PRKDC, TP53, SEPTIN9, HNRNPM, GTF3C2, MSH2, FLNB, NUMA1, BANF1, RIF1, SEC61G, HSPA1L, PSMD1, TUBB,
FAM120B, CCAR2, WRNIP1, DDB2, CPSF2, CDC5L, HSPA8, UMODL1, SNX9, DSP, RFC1, LARS1, ZNF318, RAD50, RPA2, SPTBN1, TOPBP1, FIP1L1, SART3, DDX5, FLNA, VPS35, KIAA1958, TBC1D5, MTREX,
HLTF, UBE3A, ARHGEF18, HSPA5, GATAD2B, H4C1, LMNA, TUBGCP3, HCFC1, XRCC5, UBC, TUBA1C, ATP5F1A, HSD17B4, ESR1, LIG3, H2AC14, GTF2I, XRCC6, CPSF1, HSPA1A, HNRNPU, RACGAP1, MEPCE, RBBP5,
CEP170, USP48, DCD, ZMIZ2, ATP5F1B, CPSF3, NUCLEOLIN, TOP2A, ACTB, EPRS1, DDB1, EEF1A1, MAD1L1, SYNCRIP, YBX3, CSTF2
